Organism: Homo sapiens
Source: Enrichr library Rummagene signatures
Set type: gene sets mined from supplementary tables of open-access papers
Resource: https://rummagene.com/

Labelled up (213):
TTC39B, HFM1, HAPLN1, FREM2, OXTR, CTXN3, APOBEC3D, DNAJC25, ADORA3, HBD, SLC16A9, DIAPH2, VSIG1, ZNG1B, KCTD14, ANGPTL4, ATP13A4, CAPS2, BCO1, KRR1, FCGR3B, CYB5R4, CHORDC1, BCL6B, NANP,
STAP2, ATP5F1EP2, ONECUT2, ZNF718, PPP4R2, P2RY12, UTP15, PARD3B, GPATCH11, ZBED6, PI15, GNG10, FLACC1, DDIT4L, APOBEC3B, FMO2, CHST14, ZNF90, MAGOHB, DIO2, COX7A1, NXT2, CDKL5, CFI, APOC1,
RPS27A, ARL6, ATP5F1E, CCSER1, NBEAL1, DRAM1, ZNG1C, NDUFB3, MTHFS, CCR1, HBB, YIPF6, APOBEC3G, GMFG, FAM181A, AVEN, BTBD17, THBD, TOMM7, LRIF1, C3AR1, ZNF117, ZNF732, FER, DSCC1,
GLRA3, ZIC5, STC2, FGF2, SYT10, CPNE8, SERHL, GPR26, CRB1, RUNX1, RFX4, PLN, RNF180, LMNB1, MAP3K2, RNPC3, CLXN, HSPB3, COX17, MRPL33, ZNF726, RPL31, FHL5, NDUFB1, CCDC7,
SNRPE, TAOK1, CYP11A1, KLHL13, CRISPLD1, MAN1A2, S100A6, MT1X, KCTD16, ZNF728, FAM162B, ZNF490, RAB3C, NSMCE2, ZNG1A, ZNF267, SIRT4, ITGA4, FBXO5, PFDN5, SPN, COPS9, KCNS3, TAF1D, DNAJC25-GNG10,
RPS12, SERHL2, ATG10, MAB21L3, PROS1, DACH2, RPL34, DNAJB14, ZNF716, RNASEH2B, UGCG, DCDC2, EHF, TC2N, RPL37A, FABP7, GPR65, WDR89, CTNNAL1, CTXN2, ALG11, MYSM1, GTPBP10, MMP16, GPATCH2,
HIGD1B, ADAMTS9, SPPL2A, FBXO8, MED30, FSTL5, RPS27L, RPS20, SLC35F2, SLC5A3, NKAIN3, FSD1L, MT2A, PLBD1, FCGR3A, SKIL, TSPAN12, CCDC138, SEC61G, HACD4, MTFP1, SPDYA, MTERF1, RPS29, P2RY14,
TIGD2, IKZF2, LMBRD2, CCDC102A, APOBEC3F, RPL39, APOBEC3H, CCNT1, GUCY1A2, TTPA, ZNG1F, LIN7A, KBTBD8, ZNF595, C1QTNF3, ZNF880, CEP97, ASPM, ZNF583, TMEM232, ZNF483, IL33, RPS21, PLSCR1, GMNN,
PLAC8, LPAR4, RDH10, SYCP2, NMI, ZNG1E, FRA10AC1, TLR2, CEBPZ, ZNF708, GGACT, RPL37AP8, KLK5

Gene set: PMC4002434-pone.0095875.s014.xls-cmpExprsBP NOR 9-Up
Study: PMC4002434
